Lodder-Merla syndrome type 1 with impaired intellectual development and cardiac arrhythmia
Homo sapiens, Rat Genome Database disease ontology annotations

A syndrome that is characterized by delayed psychomotor development, severe intellectual disability with poor or absent speech, and bradycardia and/or cardiac sinus arrhythmias and that has material basis in homozygous or compound heterozygous mutation in the GNB5 gene on chromosome 15q21.

Identifier: DOID:0081008
Synonyms: GNB5-related intellectual disability-cardiac arrhythmia syndrome; IDDCA; intellectual developmental disorder with cardiac arrhythmia
Parent terms: is a autosomal recessive disease; is a intellectual disability; is a syndrome; is a Cardiac Arrhythmias; is a Psychomotor Disorders
Evidence codes: IAGP association of genotype and phenotype

Genes annotated directly (2):
- ARNT2 (aryl hydrocarbon receptor nuclear translocator 2): IAGP from ClinVar PMID:25741868
- GNB5 (G protein subunit beta 5): IAGP from ClinVar; IAGP from OMIM; IAGP from ClinVar PMID:25741868; 2 more
